ZNF439 (zinc finger protein 439)
Homo sapiens, ChEA3 tissue library, skin

Content: genes co-expressed with the factor in samples of this tissue

Co-expressed genes (300):
ZKSCAN3 C5AR2 ZNF383 FRRS1L NCMAP NIBAN3 RP11-169L17.3 FCAR ZNF785 ZBTB8B RP11-307A17.2 ZNF382 ZNF713 PDE6A CTCFL SPIB MRPS17P1 ZNF674 SAG OLA1P3 RP11-548K12.9 ACBD7 TMEM67 GALR1 MTATP6P16
AC156455.2 APOOP1 PLEKHD1 MEFV ZNF506 CFAP97D1 IYD PHC3 ZNF844 MTCO2P16 SRD5A1P1 MTND4P14 GTF2IRD2 CTD-2521M24.4 PKD1L2 KCTD19 USP8 CA5A C2orf81 IL12RB1 QTMAN DACT3 FAM153CP FAM227A SLC26A8
NPFFR1 AP4S1 TCF23 RNF212 NLRP12 MORN3 MCF2L2 TMEM213 ZNF556 AP006285.1 AP006285.2 DFFB TMEM266 HCAR1 AMY2A CTC-281F24.3 KIF6 RHEX ASB18 EFCAB12 DMAC2L ZNF708 TOGARAM2 CTD-2554C21.2 RP11-586D19.1
HAMP CCDC30 NUGGC SSTR2 SCIMP TSLIG3C RP13-565O16.2 IGSF6 ART3 F2RL3 A1BG KIR3DX1 TPTE2P2 USHBP1 SLC35E3 KLB SCAND2P COL28A1 CEP112 PPP5D1P MTND5P14 TVP23A TRIM73 PTCHD1 C4BPB
ZNF793 RASGRP3 RPS6KA5 ST8SIA5 RHBG MYT1L ZNF726 ZNF169 FAM47E OR51E2 LY9 SCN3B AC016712.1 RP11-153M7.3 KCNK3 ZNF774 AGO3 SLC11A1 CATSPERG YWHAQP5 CEACAM22P TMC2 TIAM2 ZNF283 WDR31
SLC19A3 PSPN TERB1 RP11-44F14.1 ADGRD2 RNF125 GUSBP2 ZNF587 RP11-346I3.2 LILRB1 GYG2P1 CYP1A2 C2orf92 MPV17L ZNF665 PDZD7 RP11-229P13.2 NPAP1 FAM221A IZUMO2 RP11-153I24.5 CLNK PTGES3L SPN CARF
LRRC74B ZNF554 SLC1A6 KCNG4 MPLKIP AP3B2 PCDHGA8 EYS AC110926.4 CCDC62 TTC16 ZNF557 PDE4C MAPT SLC14A2 DYNC2LI1 ESR2 SIGLEC8 CABP4 HLA-L ZNF780B HMGB1P39 BEND2 PARP11 UPB1
ASPA RP5-1000K24.2 SPATA6L FFAR4 HELB TRMT9B GPR82 CDC20B RRN3P1 TMEM105 CAPS SLC60A2 SERPINA10 SLC28A2 VENTXP4 ZBTB25 RP11-566K19.12 CCDC198 C12orf76 BNIP3P28 ABHD1 SLA2 POU5F1B STMND1 BCL2L15
C8orf34 CHRNA7 TMEM116 ACSM2B ATP1A4 SLC47A1 CRX C5AR1 TMEM145 MDS2 SMIM8 RP11-15G8.1 ZNF789 ATRX RP11-124D2.7 TMEM192 PSMG4 CTRC CBX5P1 DGKB PPP1R12A ZNF891 CYP3A43 OPRD1 ACSM2A
LAIR1 KCNA7 CRYBB2P1 TRPM6 SULT2A1 LRRD1 AKAP5 SEPTIN14 PDCD6IPP2 CNKSR3 SLC2A5 ZNF8 RP11-58E21.1 MSANTD1 MDM4 N4BP2L2 CFAP92 ARL11 GRM6 PRR27 KLRK1 TVP23C ZFP14 AP005901.1 RP11-44D5.1
HMGB1P8 GCSAML LRRC57 ELMOD3 SCAI RYR3 RSRP1 DAPK2 CFAP74 MOBP RP11-111M22.2 LASP1NB MCOLN2 MBD5 ZC3H12D CHST12 GTF2IP7 DAND5 OR13I1P GVQW1 SLC13A5 WDR17 RP11-644F5.10 BTNL9 DRC8
DIRAS2 KLHL6 ONECUT3 RP11-286N22.8 EIF3EP2 ZNF835 C12orf60 ST18 TLR10 LINC03042 DNAJC5B TMEM78 SMIM31 ADAM29 RP5-1198O20.5 SPMIP5 CD300LG SLC36A2 POLN LILRA2 SENP7 LCTL PABIR3 ZNF619 RP11-484L7.2
